# TRIM23

Organism: Homo sapiens
Source: miEAA, NPInter mature

microRNAs (89):
- hsa-miR-100-3p
- hsa-miR-101-3p
- hsa-miR-103a-2-5p
- hsa-miR-1179
- hsa-miR-1200
- hsa-miR-1237-3p
- hsa-miR-124-3p
- hsa-miR-1284
- hsa-miR-130a-3p
- hsa-miR-130b-3p
- hsa-miR-135a-5p
- hsa-miR-135b-3p
- hsa-miR-138-2-3p
- hsa-miR-139-3p
- hsa-miR-140-3p
- hsa-miR-142-3p
- hsa-miR-144-3p
- hsa-miR-148a-3p
- hsa-miR-148b-3p
- hsa-miR-152-3p
- hsa-miR-155-3p
- hsa-miR-15b-3p
- hsa-miR-16-2-3p
- hsa-miR-183-3p
- hsa-miR-186-3p
- hsa-miR-194-5p
- hsa-miR-195-3p
- hsa-miR-19a-3p
- hsa-miR-19b-1-5p
- hsa-miR-2054
- hsa-miR-20b-3p
- hsa-miR-26a-1-3p
- hsa-miR-26a-2-3p
- hsa-miR-27b-3p
- hsa-miR-28-3p
- hsa-miR-300
- hsa-miR-301a-3p
- hsa-miR-301b-3p
- hsa-miR-302b-3p
- hsa-miR-302c-3p
- hsa-miR-302d-3p
- hsa-miR-3121-3p
- hsa-miR-3139
- hsa-miR-3148
- hsa-miR-3182
- hsa-miR-340-3p
- hsa-miR-34b-3p
- hsa-miR-369-3p
- hsa-miR-374a-3p
- hsa-miR-377-3p
- hsa-miR-378a-3p
- hsa-miR-381-3p
- hsa-miR-410-3p
- hsa-miR-4266
- hsa-miR-4269
- hsa-miR-4295
- hsa-miR-4300
- hsa-miR-454-3p
- hsa-miR-455-3p
- hsa-miR-485-3p
- hsa-miR-488-3p
- hsa-miR-497-3p
- hsa-miR-506-3p
- hsa-miR-518a-3p
- hsa-miR-519a-3p
- hsa-miR-519b-3p
- hsa-miR-519c-3p
- hsa-miR-526b-3p
- hsa-miR-527
- hsa-miR-545-3p
- hsa-miR-548a-5p
- hsa-miR-548b-3p
- hsa-miR-548c-3p
- hsa-miR-548d-3p
- hsa-miR-548i
- hsa-miR-559
- hsa-miR-580-3p
- hsa-miR-582-3p
- hsa-miR-584-5p
- hsa-miR-603
- hsa-miR-633
- hsa-miR-655-3p
- hsa-miR-7-1-3p
- hsa-miR-7-2-3p
- hsa-miR-708-3p
- hsa-miR-758-3p
- hsa-miR-888-3p
- hsa-miR-920
- hsa-miR-921
